Organism: Homo sapiens
Source: Harmonizome dataset GO Molecular Function Annotations 2023
Set type: molecular function
Association: gene-molecular function associations from curated gene annotations
Measurement: association by literature curation

Genes (11):
- RHD (Rh blood group D antigen)
- RHBG (Rh family B glycoprotein)
- RHCE (Rh blood group CcEe antigens)
- RHCG (Rh family C glycoprotein)
- AQP8 (aquaporin 8)
- SLC12A2 (solute carrier family 12 member 2)
- SLC12A6 (solute carrier family 12 member 6)
- SLC12A4 (solute carrier family 12 member 4)
- SLC12A7 (solute carrier family 12 member 7)
- RHAG (Rh associated glycoprotein)
- AQP1 (aquaporin 1 (Colton blood group))

Set: ammonium transmembrane transporter activity
Catalysis of the transfer of ammonium from one side of a membrane to the other. Ammonium is the cation NH4+ which is formed from N2 by root-nodule bacteria in leguminous plants and is an excretory product in ammonotelic animals. (Gene Ontology, GO_0008519)
Link: http://amigo.geneontology.org/amigo/term/GO:0008519
